Organism: Homo sapiens
Source: Harmonizome dataset COSMIC Cell Line Gene Mutation Profiles
Set type: cell line
Association: gene-cell line associations by mutation of gene in cell line
Measurement: gene mutation by data aggregation

Genes (439):
ABCA3, ACP3, ACTG1, ACTL6B, ADAM10, ADAR, ADCY1, ADCY9, ADCYAP1R1, ADGRF2P, ADGRL3, ADH4, ADNP, AEN, AFF2, AGTPBP1, AHDC1, AKAP9, ALG1L1P, ALKBH8, ALPP, AMPD1, ANKK1, ANKLE2, ANKRD11,
AP4B1, APLF, APOB, AQP9, ARHGAP11A, ARHGAP33, ARID5A, ARMC7, ARR3, ARSL, ASPG, ATAD2B, ATM, ATP1B4, ATP4B, ATP9A, ATXN2L, AXIN1, AXIN2, B4GALNT3, BAG6, BCAS1, BCLAF1, BCORL1, BMP4,
BPI, BRD4, BRPF1, BTNL3, C1QL2, C3AR1, CACNA1D, CAMK2B, CAPN7, CARD11, CCDC14, CCDC144A, CCDC144CP, CCPG1, CCR5, CD151, CD1E, CD207, CDC27, CDH1, CDH23, CDK11A, CDK11B, CDKN2B, CEP112,
CEP250, CEP350, CFHR2, CHD6, CHEK2, CHRNB2, CKB, CLCC1, CLCN5, CLEC17A, CLMP, CLPTM1, CNTLN, COL23A1, COL5A2, CREB3, CRIPAK, CSMD2, CSMD3, CTCFL, CTDP1, CTNNA3, CXXC1, CYP11A1, CYP1A1,
CYP1A2, CYP2C9, CYP4F11, CYP4F22, DALRD3, DAPK1, DBR1, DCAF12L2, DDHD2, DDX31, DENND5B, DGCR2, DHODH, DIRAS1, DLG4, DLGAP2, DMD, DNAH10, DOCK4, DOCK8, DOK2, DOLK, DOP1B, DQX1, DSCAM,
DSCAML1, DYNC2I1, EHMT2, EIF2AK1, ENAH, EP400, ESPNL, EVI5, FAM227A, FAM47C, FBF1, FBN3, FBXW4, FCGR2B, FER1L6, FKBP2, FLAD1, FLG, FMN2, FOXK2, FREM1, FRG1, FRYL, FUT6, GAS2L2,
GBF1, GJA10, GLRA2, GLRA3, GNL2, GOLGA2P5, GOLGB1, GOLPH3, GOLPH3L, GPR37L1, GTF2F1, H2AC11, HARS2, HCN1, HEATR5A, HECA, HECTD1, HERC2, HIPK3, HIRA, HLA-A, HLA-DQB1, HMX2, HOXD8, HSF4,
HSP90B1, HUS1B, HUWE1, IL17A, IL24, INPP5D, INSRR, IPO4, IREB2, ITGAV, ITGB2, JAKMIP2, KANK1, KCNA10, KCNK4, KCNQ2, KCNU1, KHK, KIAA0319, KMT2D, KNL1, KRT6A, KRTAP10-7, LARS2, LEMD3,
LGI4, LIMA1, LIPI, LPL, LRRC56, LTBP2, MACC1, MAGEB5, MAPK8, MAPKAPK5, MDC1, MED14, MEGF6, MGA, MGAT2, MIA2, MICAL2, MICU3, MIGA1, MLKL, MON1B, MROH7, MSL2, MSLN, MSN,
MST1R, MTMR1, MUC16, MUC17, MUC2, MUC21, MUC4, MYCBP2, MYH1, MYH6, MYH9, MYO10, MYO18B, MYOF, NCAPG2, NDRG1, NDUFA12, NEDD4L, NEK8, NELL2, NFASC, NFE2L3, NGEF, NHS, NIBAN1,
NIPBL, NKAIN1, NLRC4, NME2P1, NNT, NOL6, NOTCH3, NPAS3, NPY4R, NRXN2, NUCLEOLIN, NUP188, OR13A1, OR1L3, OR2AT4, OR2H1, OR2L2, OR4B1, OR4E2, OR5J2, OR6C74, OR7D2, OR8B2, OR9A4, PABPC4,
PAH, PALM2AKAP2, PAPOLG, PARD3, PARD3B, PASK, PCDHA3, PCDHA4, PCDHAC1, PCDHB11, PCDHB18P, PCK1, PCSK1, PDCD11, PDE2A, PDE3A, PDE4DIP, PDE6C, PFKL, PGK2, PGLYRP2, PGM1, PHRF1, PI4KA, PIF1,
PIGB, PIP4K2B, PKMYT1, PLEKHA5, PLK3, POLM, POLRMT, POTEJ, PPFIA1, PPP1CA, PRB2, PREPL, PRKCQ, PRR5, PSME2, PSTPIP1, PTGDR, PTPN5, PTPRB, PUM1, RAI1, RELN, RFPL3, RFX6, RHBDF1,
RIN3, ROPN1L, RREB1, RSF1, RSPH10B2, RTN3, RTTN, RUFY4, RYR2, SALL1, SBF1, SCN2A, SCN3A, SDAD1, SDC1, SEMA4D, SETD4, SH2D7, SH3BP2, SH3KBP1, SHOX2, SKIL, SLC12A7, SLC15A4, SLC16A12,
SLC19A1, SLC25A31, SLC41A1, SLC44A3, SLC5A10, SLCO6A1, SMG1, SNAP25, SP140, SPATA31D1, SPATA31D4, SPATA31F1, SPHK2, SPTBN2, SPTLC2, SRCIN1, SRRM2, STAB2, STAG1, STAP2, STARD3, STK31, STMN2, STON1-GTF2A1L, STRN4,
SUSD1, SYNC, SYNE2, SYNJ2, SYNPO2L, TAX1BP1, TBC1D23, TCERG1, TCF7L2, TDRD9, TENM1, TG, TGM7, TLL2, TMEM132C, TMEM151A, TMEM72, TMEM94, TNN, TRDN, TRIM13, TRIO, TRIP13, TRMT44, TSNARE1,
TSPYL2, TSTD2, TTC21B, TTC7A, TTLL9, TTN, TUBB3, TULP4, UBE2T, UBR4, UBXN1, UGT2B11, UPF3A, WDR33, WDR38, WIPF2, WIZ, WNT2B, WNT9B, XKRX, XPO7, XRN1, ZC2HC1A, ZFP36, ZIC1,
ZMYM4, ZNF14, ZNF157, ZNF177, ZNF182, ZNF234, ZNF285, ZNF366, ZNF432, ZNF441, ZNF579, ZNF669, ZNF729, ZSWIM2

Set: UACC-812
disease: ductal carcinoma (Cell Line Ontology, CLO_0009467)
